# GO0006813 potassium ion transport

Organism: Homo sapiens
Source: miEAA, miRWalk GO mature

microRNAs (59):
hsa-miR-155-5p, hsa-miR-26b-5p, hsa-miR-192-5p, hsa-miR-222-3p, hsa-miR-148a-3p, hsa-miR-375-3p, hsa-miR-142-3p, hsa-miR-148b-3p, hsa-miR-212-3p, hsa-miR-340-5p, hsa-let-7c-5p, hsa-miR-1-3p, hsa-let-7e-5p, hsa-miR-193b-3p, hsa-miR-9-5p, hsa-miR-19a-3p, hsa-miR-449c-5p, hsa-miR-218-5p, hsa-miR-124-3p, hsa-miR-100-5p, hsa-miR-296-5p, hsa-miR-877-3p, hsa-miR-133a-3p, hsa-miR-92a-3p, hsa-miR-24-3p,
hsa-miR-23b-3p, hsa-miR-296-3p, hsa-miR-885-5p, hsa-miR-211-5p, hsa-let-7b-5p, hsa-miR-196a-5p, hsa-miR-32-5p, hsa-miR-33a-5p, hsa-miR-106b-5p, hsa-miR-7-5p, hsa-miR-133b, hsa-miR-10b-5p, hsa-miR-302d-3p, hsa-miR-30a-5p, hsa-miR-215-5p, hsa-miR-19b-3p, hsa-miR-652-3p, hsa-miR-324-5p, hsa-miR-10a-5p, hsa-miR-103a-3p, hsa-miR-98-5p, hsa-miR-122-5p, hsa-miR-1260b, hsa-miR-128-3p, hsa-miR-25-3p,
hsa-miR-125b-5p, hsa-miR-361-5p, hsa-miR-320a-3p, hsa-miR-376a-3p, hsa-miR-190a-5p, hsa-miR-16-5p, hsa-miR-181a-5p, hsa-miR-221-3p, hsa-miR-335-5p
